Organism: Homo sapiens
Source: Harmonizome dataset GO Biological Process Annotations 2015
Set type: biological process

Genes (172):
ADA, ADK, AHR, AIF1, ATM, BCL2, BCL6, BLM, BMP4, BST1, BTLA, BTN2A2, CARD11, CARMIL2, CASP3, CBLB, CCL19, CCL5, CCR2, CD1D, CD209, CD24, CD274, CD276, CD28,
CD300A, CD38, CD3E, CD40, CD46, CD55, CD59, CD74, CD80, CD81, CD86, CDKN1A, CEBPB, CHRNB2, CLC, CLCF1, CORO1A, CSF1, CTLA4, CTNNB1, DHPS, DLG1, DNAJA3, EBI3, EFNB1,
ERBB2, FADD, FGF10, FOXJ1, FOXP3, GAL, GLMN, GPAM, GPR183, GREM1, GSTP1, HES1, HHLA2, HLA-DMB, HLA-DPA1, HLA-DPB1, HLA-E, HLA-G, IDO1, IFNG, IGF1, IGF2, IGFBP2, IHH, IKZF3,
IL10, IL12A, IL12B, IL12RB1, IL13, IL13RA1, IL15, IL18, IL1B, IL2, IL20RB, IL21, IL23A, IL23R, IL27, IL2RA, IL3, IL4, IL5, IL6, IL6ST, IL7, IRF1, IRS2, ITCH,
ITGAL, JAK3, KITLG, LGALS3, LILRB1, LRRC32, LST1, LYN, MEF2C, MIF, MNDA, MZB1, NCK1, NCK2, NCKAP1L, NDFIP1, NFATC2, OCSTAMP, PAWR, PDCD1LG2, PDE5A, PELI1, PNP, PRDM1, PRKCQ,
PRNP, PTPN22, PTPN6, PTPRC, PYCARD, RC3H1, RIPK2, RIPK3, SASH3, SCGB1A1, SFTPD, SHH, SOX11, SPTA1, STAT5A, STAT5B, SYK, TAC1, TACR1, TGFB1, TICAM1, TIRAP, TLR4, TMIGD2, TNFAIP3,
TNFRSF13B, TNFRSF13C, TNFRSF14, TNFRSF21, TNFRSF4, TNFSF13B, TNFSF18, TNFSF4, TNFSF9, TRAF6, VAV3, VCAM1, VSIG4, VSIR, VTCN1, WNT3A, XCL1, ZAP70, ZNF335, ZNHIT1, ZP3, ZP4

Gene set: regulation of leukocyte proliferation
Any process that modulates the frequency, rate or extent of leukocyte proliferation. (Gene Ontology, GO_0070663)
Link: http://amigo.geneontology.org/amigo/term/GO:0070663
